Organism: Danio rerio
Source: FishEnrichr library GO Biological Process 2018
Set type: genes annotated to a Gene Ontology biological process

Genes (15):
- nherf1a (NHERF family PDZ scaffold protein 1a)
- rh50 (Rh50-like protein)
- rhag (Rh associated glycoprotein)
- rhbg (Rh family B glycoprotein)
- rhcga (Rh family C glycoprotein a)
- rhcgb (Rh family C glycoprotein b)
- rhcgl1 (Rh family, C glycoprotein, like 1)
- rhd (Rh blood group, D antigen)
- si:dkey-162b23
- slc7a1a (solute carrier family 7 member 1a)
- slc7a1b (solute carrier family 7 member 1b)
- slc7a2 (solute carrier family 7 member 2)
- slc7a3a (solute carrier family 7 member 3a)
- slc7a3b (solute carrier family 7 member 3b)
- zgc:175280 (zgc:175280)

Set: cation transmembrane transport (GO:0098655)
